# ZNF318 human tf ARCHS4 coexpression

Organism: Homo sapiens
Source: Enrichr library ARCHS4 TFs Coexp
Set type: genes whose expression correlates most with the named gene across public RNA-seq samples
Resource: http://amp.pharm.mssm.edu/archs4

Genes (299):
AC068657.2, ACIN1, ADAR, AFF1, AHCTF1, AHRR, AICDA, AKAP13, AKAP17A, AL022397.1, AMER1, ANGPTL6, ANKRD11, ANKRD33B, ANXA6, ARHGAP17, ARHGAP30, ARID1A, ASXL1, ASXL2, ATP11B, ATXN1L, ATXN2L, BAZ2A, BCL2,
BLK, BMF, BRD2, BTAF1, BTK, BTLA, C20orf204, CARD11, CARMIL2, CBL, CCDC88C, CD19, CD22, CD37, CD48, CD70, CD79A, CD80, CDK12, CH507-9B2.1, CHAMP1, CHD2, CHD3, CHD8, CIITA,
CLEC17A, CMTR1, CNOT1, CPSF7, CR2, CREBBP, CRYBG1, CSK, CUL9, CYTH1, DDX17, DDX42, DENND11, DENND4B, DGKD, DHX38, DIDO1, DMAC1P1, DOCK2, DOCK8, DOT1L, DUSP2, DUSP22, DYRK1A, EBI3,
EDEM1, EIF2AK3, ENTPD1, EP300, ETS1, EVL, FAM53B, FBRS, FCER2, FCGR2B, FCHSD2, FCMR, FCRL1, FCRLA, FNBP1, FNBP4, FUS, GALNT13, GCSAM, GGA2, GGA3, GOLGA8A, GPR15, GPR55, GRAPL,
HCFC1, HIC1, HIVEP1, HLA-DMB, HLA-DOA, HLA-DOB, HLA-DQA1, HLA-DQB1, HLA-DRB1, HMX3, HNRNPUL1, HNRNPUL2, HTT, HUWE1, HVCN1, ICOSLG, IGHD, IKZF2, IKZF3, IL21R, IL4R, ILF3, ILRUN, IRF4, IRF5,
ITSN2, IZUMO4, JADE2, KDM2A, KDM4B, KDM5C, KHNYN, KLF13, KMT2B, KMT2D, KRR1P1, KSR1, LARP1, LCP1, LENG8, LGI2, LILRB1, LNPEP, LRCH1, LY75, MALT1, MAP3K14, MARF1, MBD2, MCOLN2,
MDC1, MED12, MGAT5, MKI67, MKNK2, MLLT6, MOB3A, MS4A1, MT-ND5, MYCBP2, MYO1G, MYO9B, NAT10, NCKAP1L, NDUFAB1P1, NEK6, NEXN, NFKB2, NFKBIE, NR2C2, NR3C1, NSD1, NSD2, NUFIP2, NUP153,
NUP210, OGT, P2RX5, P2RY10, PACS1, PATL1, PAX5, PBX2, PIK3AP1, PIK3CD, PIK3R6, PIKFYVE, PILRB, PLAGL2, PLEKHA2, POM121, POM121C, POU2AF1, PPAN-P2RY11, PPP1R16B, PPP1R9B, PPP6R1, PPTC7, PRDM2, PRKCB,
PRMT2IP, PRPF8, PRRC2A, PRRC2B, PRRC2C, PSD4, PTK2B, PTPN6, QSOX2, RAPGEF1, RBM33, REXO1, RFTN1, RP11-330H6.5, RP11-564A8.8, RPL12P20, RUNX3, SAMD10, SCAF8, SCIMP, SEC16A, SEMA7A, SEPTIN9, SETD1A, SETD1B,
SETD5, SF1, SFPQ, SIPA1L3, SLC12A6, SLC7A6, SMARCA2, SMCR8, SMG1, SMG7, SNRNP200, SNRNP70, SNX25, SP140, SPEN, SRCAP, SREBF2, SRRM2, SUGP2, SUPT6H, SWAP70, SYMPK, SYNE3, SYVN1, TACC1,
TAF15, TBC1D27P, TCF20, TCF3, TEP1, TET3, TFEB, TGOLN2, TIFA, TLR10, TLR7, TMC6, TMEM131L, TNFAIP3, TNFRSF13B, TNFRSF13C, TNFRSF14, TNFRSF8, TPCN2, TRAF1, TRAF3, TRAPPC10, TRIP12, TRRAP, TSPAN33,
TYK2, UBALD2, UBP1, UBR4, UBR5, UBTF, UBXN7, USP7, WASH5P, WDFY4, WDR26, WDR91, WNK1, YLPM1, ZBTB32, ZBTB40, ZC3H12C, ZFAT, ZFP91, ZMIZ2, ZNF592, ZNF609, ZNF646, ZZEF1
